Organism: Homo sapiens
Source: Enrichr library Rummagene transcription factors
Set type: gene sets mined from supplementary tables of open-access papers
Resource: https://rummagene.com/

Genes (52):
- ADK (adenosine kinase)
- AJAP1 (adherens junctions associated protein 1)
- ALKBH2 (alkB homolog 2, alpha-ketoglutarate dependent dioxygenase)
- ANKH (ANKH inorganic pyrophosphate transport regulator)
- ARHGEF3 (Rho guanine nucleotide exchange factor 3)
- B3GALT5 (beta-1,3-galactosyltransferase 5)
- B3GAT2 (beta-1,3-glucuronyltransferase 2)
- BTG2 (BTG anti-proliferation factor 2)
- CCDC85C (coiled-coil domain containing 85C)
- CD302 (CD302 molecule)
- CDC42EP3 (CDC42 effector protein 3)
- CDC42EP4 (CDC42 effector protein 4)
- CDH12 (cadherin 12)
- CDH13 (cadherin 13)
- CDH8 (cadherin 8)
- CNIH2 (cornichon family AMPA receptor auxiliary protein 2)
- COL25A1 (collagen type XXV alpha 1 chain)
- DEPTOR (DEP domain containing MTOR interacting protein)
- DOCK9 (dedicator of cytokinesis 9)
- EFTUD2 (elongation factor Tu GTP binding domain containing 2)
- EPHA5 (EPH receptor A5)
- FAM43A (family with sequence similarity 43 member A)
- FAT1 (FAT atypical cadherin 1)
- GPC3 (glypican 3)
- HPCA (hippocalcin)
- IQGAP2 (IQ motif containing GTPase activating protein 2)
- LRIG1 (leucine rich repeats and immunoglobulin like domains 1)
- MAP2K6 (mitogen-activated protein kinase kinase 6)
- MTHFD1L (methylenetetrahydrofolate dehydrogenase (NADP+ dependent) 1 like)
- MTUS2 (microtubule associated scaffold protein 2)
- NCALD (neurocalcin delta)
- NTNG1 (netrin G1)
- PIP5K1B (phosphatidylinositol-4-phosphate 5-kinase type 1 beta)
- PKP2 (plakophilin 2)
- PLEKHG3 (pleckstrin homology and RhoGEF domain containing G3)
- PLPP3 (phospholipid phosphatase 3)
- PTPRD (protein tyrosine phosphatase receptor type D)
- RALYL (RALY RNA binding protein like)
- RAP1GAP2 (RAP1 GTPase activating protein 2)
- RAPGEF5 (Rap guanine nucleotide exchange factor 5)
- RNF144B (ring finger protein 144B)
- SDC2 (syndecan 2)
- SLC2A13 (solute carrier family 2 member 13)
- SLC35F4 (solute carrier family 35 member F4)
- SLC4A4 (solute carrier family 4 member 4)
- SMARCA2 (SWI/SNF related BAF chromatin remodeling complex subunit ATPase 2)
- SMARCD2 (SWI/SNF related BAF chromatin remodeling complex subunit D2)
- SYNPR (synaptoporin)
- TMEM14A (transmembrane protein 14A)
- TUT1 (terminal uridylyl transferase 1, U6 snRNA-specific)
- XXYLT1 (xyloside xylosyltransferase 1)
- ZHX2 (zinc fingers and homeoboxes 2)

Set: PMC6938365-pone.0226733.s020.txt--NANOG NANOG
Study: PMC6938365
